mitotic sister chromatid cohesion
Xenopus tropicalis, Gene Ontology annotations

The cell cycle process in which the sister chromatids of a replicated chromosome are joined along the entire length of the chromosome, from their formation in S phase through metaphase during a mitotic cell cycle. This cohesion cycle is critical for high fidelity chromosome transmission.

Identifier: GO:0007064
Parent terms: is a sister chromatid cohesion
Child terms with annotated genes: establishment of mitotic sister chromatid cohesion (2); maintenance of mitotic sister chromatid cohesion (2); mitotic sister chromatid cohesion, centromeric (3)
Aspect: biological process
Evidence codes: IBA biological aspect of ancestor; IEA electronic annotation

Genes annotated directly (5):
- dscc1 (DNA replication and sister chromatid cohesion 1): acts upstream of or within, IEA
- mau2 (MAU2, sister chromatid cohesion factor): acts upstream of or within, IEA
- pds5b (PDS5 cohesin associated factor B): acts upstream of or within, IEA | involved in, IBA
- chtf8 (chromosome transmission fidelity factor 8): acts upstream of or within, IEA
- pds5a (PDS5 cohesin associated factor A): acts upstream of or within, IEA | involved in, IBA

Genes annotated directly: involved in, IBA (5):
- cdca5 (cell division cycle associated 5)
- esco1 (establishment of sister chromatid cohesion N-acetyltransferase 1)
- esco2 (establishment of sister chromatid cohesion N-acetyltransferase 2)
- naa50 (N(alpha)-acetyltransferase 50, NatE catalytic subunit)
- smc3 (structural maintenance of chromosomes 3)

Further genes annotated to more specific terms (3):
- nipbl (NIPBL, cohesin loading factor)
- sgo1 (shugoshin 1)
- sgo2 (shugoshin 2)
